Set: CAL12T LUNG
Species: Homo sapiens
Database: Enrichr library Cancer Cell Line Encyclopedia
Set type: genes highly expressed in a cancer cell line relative to other lines
Resource: https://portals.broadinstitute.org/ccle/home

Genes (93):
- SIGLEC16 (sialic acid binding Ig like lectin 16 (gene/pseudogene))
- PRR9 (proline rich 9)
- CYP2C8 (cytochrome P450 family 2 subfamily C member 8)
- PLB1 (phospholipase B1)
- PPIL2 (peptidylprolyl isomerase like 2)
- SPRR3 (small proline rich protein 3)
- HSD3B1 (hydroxy-delta-5-steroid dehydrogenase, 3 beta- and steroid delta-isomerase 1)
- LINC00320 (long independently transcribed non-coding RNA 320)
- MOB3B (MOB kinase activator 3B)
- ZNF365 (zinc finger protein 365)
- SYT14 (synaptotagmin 14)
- RHOV (ras homolog family member V)
- OR12D3 (olfactory receptor family 12 subfamily D member 3)
- AJAP1 (adherens junctions associated protein 1)
- SNAP29 (synaptosome associated protein 29)
- NT5DC4 (5'-nucleotidase domain containing 4)
- IL36RN (interleukin 36 receptor antagonist)
- MAPK1 (mitogen-activated protein kinase 1)
- C22orf23 (chromosome 22 open reading frame 23)
- LOC170425
- PRKCE (protein kinase C epsilon)
- ROPN1L (rhophilin associated tail protein 1 like)
- RYR3 (ryanodine receptor 3)
- AIFM3 (AIF family member 3)
- SOX15 (SRY-box transcription factor 15)
- VSTM1 (V-set and transmembrane domain containing 1)
- TMIE (transmembrane inner ear)
- SYT16 (synaptotagmin 16)
- C1QC (complement C1q C chain)
- KCNRG (potassium channel regulator)
- NOCT (nocturnin)
- TTYH1 (tweety family member 1)
- TOP3B (DNA topoisomerase III beta)
- KAT14 (lysine acetyltransferase 14)
- HSF2BP (heat shock transcription factor 2 binding protein)
- DNAJC28 (DnaJ heat shock protein family (Hsp40) member C28)
- SNX18 (sorting nexin 18)
- TRIML2 (tripartite motif family like 2)
- A2ML1 (alpha-2-macroglobulin like 1)
- SLCO2A1 (solute carrier organic anion transporter family member 2A1)
- ITPK1 (inositol-tetrakisphosphate 1-kinase)
- MMP9 (matrix metallopeptidase 9)
- GDPD3 (glycerophosphodiester phosphodiesterase domain containing 3)
- LOC728613
- NLRP8 (NLR family pyrin domain containing 8)
- LY6G6C (lymphocyte antigen 6 family member G6C)
- ERCC6 (ERCC excision repair 6, chromatin remodeling factor)
- SPMAP1 (sperm microtubule associated protein 1)
- ODAPH (odontogenesis associated phosphoprotein)
- FLVCR2 (FLVCR choline and putative heme transporter 2)
- ALOX12B (arachidonate 12-lipoxygenase, 12R type)
- RLN2 (relaxin 2)
- EQTN (equatorin)
- LOC100507392
- CALB2 (calbindin 2)
- CORO6 (coronin 6)
- VGLL1 (vestigial like family member 1)
- PICSAR (P38 inhibited cutaneous squamous cell carcinoma associated lincRNA)
- PNPLA7 (patatin like domain 7, lysophospholipase)
- ELF5 (E74 like ETS transcription factor 5)
- CRTAM (cytotoxic and regulatory T cell molecule)
- CRCT1 (cysteine rich C-terminal 1)
- UPK1B (uroplakin 1B)
- LOC150197
- DAW1 (dynein assembly factor with WD repeats 1)
- ZSCAN1 (zinc finger and SCAN domain containing 1)
- PP14571
- LOC643650
- SMOX (spermine oxidase)
- SPRR1B (small proline rich protein 1B)
- MFAP3L (microfibril associated protein 3 like)
- PLCXD3 (phosphatidylinositol specific phospholipase C X domain containing 3)
- ELOA2 (elongin A2)
- LOC541472
- CATSPERZ (catsper channel auxiliary subunit zeta)
- LMTK3 (lemur tail kinase 3)
- CRYGC (crystallin gamma C)
- KRT6C (keratin 6C)
- LOC100505839
- UPK2 (uroplakin 2)
- PFN4 (profilin family member 4)
- PAQR7 (progestin and adipoQ receptor family member 7)
- CYP24A1 (cytochrome P450 family 24 subfamily A member 1)
- CYP11A1 (cytochrome P450 family 11 subfamily A member 1)
- PARD6B (par-6 family cell polarity regulator beta)
- TMPRSS11E (transmembrane serine protease 11E)
- SMIM5 (small integral membrane protein 5)
- CGA (glycoprotein hormones, alpha polypeptide)
- RTL10 (retrotransposon Gag like 10)
- LYPD3 (LY6/PLAUR domain containing 3)
- LOC100286925
- BMPER (BMP binding endothelial regulator)
- ZNF19 (zinc finger protein 19)
